Gene list: T cell differentiation in thymus
Species: Danio rerio
Database: FishEnrichr library Phenotype GeneRIF Predicted zscore
Set type: genes predicted for the term from their co-expression with genes already linked to it

Genes (55):
slc20a1b, hs3st3l, elovl4b, gadd45aa, rnf213a, rgs2, guca1c, il7r, ponzr1, optn, bbs1, cdkn1d, pmaip1, rln1, opn1sw2, rbp3, blvrb, ccr7, tnfb, guca1ab.1, opn4.1, marchf8, grna, runx3, tnfrsf1a,
opn1lw1, shox2, wnt9b, irf8, pdcd4b, prnpa, arl6ip1, nme2a, inaa, esr1, six7, cxcl11.1, tlr1, lyn, mpeg1.1, foxo4, gatd3l, gna12a, galr1a, rhol, rho, dzip1l, nqo1, nod2, ifi30a,
phox2bb, epas1b, cdc14aa, odad3, chrna6
